G56903ZB
Homo sapiens, Harmonizome dataset GlyGen Glycosylated Proteins

Link: https://glygen.org/glycan/G56903ZB
Set type: glycan
Association: protein-ligand (chemical) associations curated from protein association studies
Measurement: association by literature curation

Genes (15):
IGHG4, CD40LG, IGHM, ITIH4, IGHD, KLK3, ACE2, KLKB1, IGHA2, IGHG3, APMAP, IGHE, CSN1S1, IGHG1, IGHG2
